# Huntington disease

Organism: Rattus norvegicus
Source: miEAA, KEGG mature

microRNAs (29):
- rno-let-7d-5p
- rno-miR-1-3p
- rno-miR-101b-3p
- rno-miR-10b-5p
- rno-miR-124-3p
- rno-miR-133a-3p
- rno-miR-134-5p
- rno-miR-145-5p
- rno-miR-181a-5p
- rno-miR-181c-5p
- rno-miR-206-3p
- rno-miR-218a-5p
- rno-miR-24-3p
- rno-miR-27a-5p
- rno-miR-298-5p
- rno-miR-29a-3p
- rno-miR-29b-3p
- rno-miR-29c-3p
- rno-miR-30a-5p
- rno-miR-30b-5p
- rno-miR-30c-5p
- rno-miR-338-3p
- rno-miR-34a-5p
- rno-miR-350
- rno-miR-376b-5p
- rno-miR-497-5p
- rno-miR-7a-5p
- rno-miR-7b
- rno-miR-93-5p
